GO term: monooxygenase activity
Species: Danio rerio
Database: Gene Ontology annotations
Description: Catalysis of the incorporation of one atom of molecular oxygen (O2) into the substrate and the reduction of the other atom of O2 to water.
Identifier: GO:0004497
Parent terms: is a oxidoreductase activity
Child terms with annotated genes: catechol oxidase activity (1); coumarin 7-hydroxylase activity (1); arachidonate monooxygenase activity (1); steroid hydroxylase activity (18); retinoic acid 4-hydroxylase activity (2); oxidoreductase activity, acting on paired donors, with incorporation or reduction of molecular oxygen, NAD(P)H as one donor, and incorporation of one atom of oxygen (9); oxidoreductase activity, acting on paired donors, with incorporation or reduction of molecular oxygen, reduced flavin or flavoprotein as one donor, and incorporation of one atom of oxygen (39); oxidoreductase activity, acting on paired donors, with incorporation or reduction of molecular oxygen, reduced iron-sulfur protein as one donor, and incorporation of one atom of oxygen (4); oxidoreductase activity, acting on paired donors, with incorporation or reduction of molecular oxygen, reduced pteridine as one donor, and incorporation of one atom of oxygen (3); oxidoreductase activity, acting on paired donors, with incorporation or reduction of molecular oxygen, reduced ascorbate as one donor, and incorporation of one atom of oxygen (3); oxidoreductase activity, acting on paired donors, with incorporation or reduction of molecular oxygen, another compound as one donor, and incorporation of one atom of oxygen (11); deoxyhypusine monooxygenase activity (1); inositol oxygenase activity (1); all-trans retinoic acid 18-hydroxylase activity (1)
Aspect: molecular function
Evidence codes: IBA biological aspect of ancestor; IEA electronic annotation

Genes annotated directly (3):
- cyp26a1 (cytochrome P450 family 26 subfamily A member 1): enables, IEA; IBA
- cyp26b1 (cytochrome P450 family 26 subfamily B member 1): enables, IEA; IBA
- foxred2 (FAD dependent oxidoreductase domain containing 2): enables, IBA

Genes annotated directly: enables, IEA (56):
cyp46a1.2, tbxas1, cyp2k21, cyp27a2, cyp2k6, cyp1c2, cyp3c2, cyp19a1b, cyp3c3, cyp2aa6, cyp2k19, pam, cyp27a1.4, cyp4t8, cyp8b1.3, cyp2k16, cyp2k18, cyp11a1.2, coq6, cyp7a1b, cyp2x7, cyp2x10.2, cyp46a1.5, th2, cyp27a1.1,
cyp7b1, cyp39a1, cyp7a1, zgc:136333, cyp2k22, moxd1l, cyp2ae1, cyp2k20, ptgis, cyp11c1, cyp2aa7, cyp2aa8, cyp2r1, cyp2aa4, cyp19a1a, cyp17a1, cyp2aa11, moxd1, cyp2u1, cyp27a1.2, cyp21a2, cyp51a1, cyp27c1, cyp27a3, tph2,
zgc:101048, cyp2aa12, cyp3a65, cyp2j20, cyp20a1, cyp46a1.3

Further genes annotated to more specific terms (24):
agmo, alox5a, ch25h, ch25hl1.1, ch25hl1.2, cmah, dohh, fa2h, hmox1a, hmox1b, hmox2b, kmo, mical1, mical2a, mical2b, mical3a, mical3b, miox, msmo1, nos1, si:dkey-239i20.2, sqleb, tyr, ubiad1
